tRNA-intron endonuclease complex
Arabidopsis thaliana, Gene Ontology annotations

A protein complex that catalyzes the endonucleolytic cleavage of pre-tRNA, producing 5'-hydroxyl and 2',3'-cyclic phosphate termini, and specifically removing the intron.

Identifier: GO:0000214
Synonyms: SEN complex; tRNA splicing endonuclease complex
Parent terms: is a nuclear protein-containing complex; is a endoribonuclease complex
Aspect: cellular component
Evidence codes: IBA biological aspect of ancestor

Genes annotated directly: part of, IBA (4):
- AT3G02370 (tRNA-splicing endonuclease subunit)
- SEN2 (splicing endonuclease 2)
- SEN1
- AT3G45577 (tRNA-intron endonuclease)
